Transcription factor: ZBTB42 (zinc finger and BTB domain containing 42) (part 1 of 2)
Species: Homo sapiens
Database: TFLink, small- and large-scale evidence

Targets (4956):
PRR15, BUD13, SMG5, PDE4B, OGFRL1, GAS6, HEMK1, PKM, SEC16B, CACNB4, GFRA2, LMF1, CDK4, HLA-DQA1, LIMK2, TRAPPC10, BUD31, KIRREL2, PDE6D, DLG3, RRS1, TUBA4A, MAZ, STXBP6, FBXO27,
ZNF233, CEP164, ZNF230, KATNAL1, GPSM3, APAF1, ALDH3A2, HMBS, PHLDB1, POLR1C, KCNH2, GFAP, UBAP2, TICAM2, GLYATL1, WNT10A, CRISPLD1, UNC5C, NDUFA11, VAMP8, ANGPTL6, FGF13, ANXA6, RASGEF1A, NCK1,
PSMD11, WRNIP1, NOLC1, RIOX2, AGTPBP1, CYP26B1, SHF, ADARB2, FAM76A, EXD3, KHDC4, ABAT, ODAD4, LIMCH1, CIRBP, SLC44A2, TLCD5, PLPPR1, COL16A1, ENKUR, SMARCD2, CLK1, MYO1B, LHX4, DLX2,
SLC25A36, RAD9A, C6orf62, PPA2, CDC42EP4, IPMK, FAAP24, PAM16, TIGD6, MACF1, BRD8, CRKL, ME2, PKN2, PJA1, METTL15, CDADC1, FGF11, THOC3, FGF9, ATP6V0E1, RPL36, SYNPO2, ZNF829, SPINK4,
GEMIN8, BUB3, GHRL, ZNF239, DGCR2, ABHD15, BRI3, TMEM231, PASK, KIF18A, CTBP1, EPN3, USP53, C1orf21, BICDL1, SKAP1, SLC6A3, GAD1, SRRM5, SMG6, SYS1, PATL2, SLC36A1, PI4KA, POLG,
DEMA1, GBA1, ANKRD49, EIF2S3, ATP2B1, RETREG3, GTPBP8, SLC2A6, CAMSAP2, TMEM219, METTL1, RBM34, SNCAIP, MORN2, ACAD9, ATP8B4, GLI1, DYNC2I2, ZNHIT1, HNRNPA2B1, PRR14L, NOL4, C17orf75, TOM1L2, C19orf47,
ZNF799, NCEH1, PCNX3, YPEL3, C1QTNF8, ABCF3, COA4, HSPE1, LAPTM4B, SGCA, PPP2R2A, ATP2A2, ECM1, RAG1, MARCHF8, KRTAP9-1, PCIF1, ZZZ3, ELP2, MAP3K11, TUT4, LRRC28, NAALAD2, RBBP7, QTRT1,
ZC3H18, ADAP2, ZNF75A, USP33, TLN2, QRICH1, CCDC126, PDCD5, MMP2, SPSB1, NDUFAF3, TRMT112, ANKRD6, FZD1, LRRC1, PIKFYVE, KCNB1, SLC7A7, AK4, TAF5L, SMAD1, ABCB8, CACNB3, THTPA, TUBD1,
C18orf32, BAG6, BATF2, SIKE1, CNDP2, KSR2, TMEM127, ELAPOR2, NLGN1, NID2, PVALEF, STC1, SIX5, NOD2, MYMX, DHRS3, TPRA1, ATP6V0B, SNTB1, SLC71A3P, USP36, MEF2C, RTN4R, ZNF738, DCDC2,
CTNNAL1, EMX2, MAST4, DHPS, TGFB3, TMEM256, TSPAN33, LRP11, SEZ6L2, SSBP4, DEPDC1B, UBE2Q2, ERGIC1, MYG1, NUMBL, ARL2, ZNF26, KLRC4-KLRK1, PAK6, ADSL, ANLN, ZNF570, FRMPD1, PRKCD, FZD2,
IQSEC1, FBXO7, KIF20A, BFSP1, ATP2C1, TTC39A, FKBP3, LNX2, DCLK1, MAPRE2, SGTA, SLC35G2, LBX1, COMMD3-BMI1, STK35, TSHZ3, TRAK1, PC, OGA, PRKD3, SARAF, LTBP3, SUSD4, VANGL1, KATNB1,
ZNF622, SORBS2, PSME4, SLC12A4, KSR1, BCAT1, TTC21B, AKAP13, IQUB, CALM2, UBR7, BMP7, USP7, NCAPG2, IDH1, NBL1, PDE1B, GLIS3, SMIM10, PCBD2, RAB3C, DHODH, BMF, TRIT1, AKAP5,
TIPARP, MBTPS2, TECPR1, UPP1, ABI1, SLC22A23, FAHD2A, ZNF217, LRFN2, BRME1, DNAJC27, FGD4, PLEKHA8, IER2, DIS3L, EFHC1, ATP5MJ, RCOR3, CARS2, DPEP1, KRI1, LSM14A, EIF3F, RLF, ASAH2B,
ANKRD13C, HDAC5, ITGA3, MIDN, CALM1, GGT1, PITHD1, MYH10, RRBP1, GGCX, LRRC61, KMT2C, MEMO1, VWA5B2, DZIP1, FBXO3, MOV10L1, CFAP61, MYRIP, NOSIP, PLEKHG6, APBB2, GLUL, RAB34, CBX7,
PCDHGA11, TMCO4, LRPPRC, TNNI2, NELFA, SYS1-DBNDD2, SIX1, RILPL2, CEP97, COL6A5, PPT1, LYPD5, PAK4, SCHIP1, TBL3, PEDS1, ATMIN, SORBS1, ITGA7, RNF187, LRP8, ZCRB1, DNAH2, ZYX, ZSCAN31,
TMEM200C, FAM167A, SLC12A2, KRTAP10-6, S100A2, VPS51, KHK, SLC27A4, NXN, DUSP12, GDAP1, MRPL33, XKRX, FMO4, DNAJC19, KCNK1, ATP1A3, CSAD, C1RL, NPHS1, CNTNAP1, MSC, HHAT, MYBBP1A, RUNDC3A,
SLC37A3, ANK1, TTC19, THOC1, COPZ1, PLD3, UIMC1, SUPT5H, ITGA8, SRSF11, TTC33, B3GNT4, JAM3, PIP4P1, TP53I13, LPCAT4, EPHA3, RHOC, TSPAN15, CFAP73, STK36, CAND1, WDTC1, POT1, STPG1,
ZNF775, GALNT12, MTHFD1, SREBF1, NDUFB6, TMEM132B, GALNT10, EXOC6, TIAM2, TUBG2, FAM171B, MFN2, FSIP1, ZNF420, DNMBP, EFCAB5, TAB2, MARF1, LRRC17, LY6G6E, TYMS, HAPLN1, OBSL1, ABCB9, ANKRD28,
PPP1CC, RPS18, CCDC159, ATP5PD, FAM177A1, OLFM2, TRAPPC3, RIPK1, KIFC2, PEX3, PCID2, LSS, PIK3R4, MED27, CCDC6, REXO4, COPZ2, YRDC, AIRIM, CHRNA7, CYB5D1, FOXQ1, ANO4, PSORS1C1, OASL,
ASB1, RFC1, ACYP2, RUNX1T1, TGFBI, WDR36, SNX29, TMPRSS3, ATP5IF1, KCNJ11, CFB, HSD17B11, LGI4, DDX46, FBXO11, M1AP, ITCH, CD2AP, CRTC2, CD81, LLGL2, EMG1, TRIM62, RSU1, CCDC34,
APOL2, TENT4B, IL11RA, FBXO24, SYNGAP1, NUDT15, ARHGEF6, SPG7, WSCD1, CAPN14, SLC38A6, CHD4, FAM240C, KIF20B, SLC16A11, SLC38A1, SARS2, SERTAD3, ZNF384, MBP, PLEKHF2, FBXO2, CASC3, PNO1, DRG2,
PCDH1, ADAM23, RTN1, ACAA2, GFOD1, MRPL18, CZIB, NUDT5, NDUFAB1, C1orf53, TNIP2, ST8SIA2, HSP90AB1, VPS35L, TTC39B, CYP26A1, MED7, TOMM20, TTC21A, ORAI1, DHTKD1, FAXDC2, PAAF1, ZNF721, CENPT,
NEMP1, RELCH, RILP, DDX19B, INPP4B, TMEM37, COG2, PDLIM3, GPT2, TMEM126B, CCND3, SETDB2, ARMCX5, SPTAN1, CFAP54, MAP2K4, GTPBP3, STPG3, SSPN, GXYLT1, IGHMBP2, CSGALNACT1, NXF1, QKI, TRMT61B,
C11orf91, MACIR, ISYNA1, MYL6, ATG2B, DIXDC1, CLDND2, RBL1, EGLN2, FCF1, CS, PDCD4, PKIA, DUS1L, PPM1A, SLC18A3, DXO, UBAC1, AFAP1L2, ING2, NHLRC2, CCNYL1, MRO, EFNB3, VWDE,
USP5, MAF, PSMB3, PPP2CA, F8, ARRDC4, MBD5, EMC7, ZNF19, CENPU, LACTB, FAM81A, ANKMY2, ARHGAP28, RIBC1, SIRAL1, ZNF490, CCS, CENPV, BACH2, PARVA, G0S2, RHOQ, CCNB1, FOXN2,
ABLIM2, RCN1, PDE8A, SS18, ZNF451, ZNF654, NCBP2, POR, RHOBTB2, MYOM2, NALF2, ECH1, DST, JPT1, MPC2, CXADR, DIP2B, CWF19L1, ACSF3, ZNF790, SLC19A1, AKAP12, KIZ, TRIM52, NCAM1,
UBE3D, SH3RF1, HS3ST5, SLC35B1, BRF1, CELF2, HIBADH, NCALD, INPP5F, ACBD5, C6orf52, COL7A1, ZNF521, POLR3B, LIX1, CDHR1, TXNDC12, ANKRD18B, NEUROD4, RANBP2, DDX54, GOLPH3, NANOS1, SLC7A2, MICALL1,
STMN3, L3MBTL3, FERMT2, ORC3, TARBP2, MBOAT1, DHX9, GLRX5, CHPF, SARM1, ARV1, CCHCR1, ACSS2, SOX13, LTAP1, SSC5D, DPY19L4, GATA3, PPM1D, NDRG4, SLC25A23, MRPL28, PPM1K, ZNF891, MTSS1,
CLIP2, UHRF2, KAT6B, CDK5RAP2, ROBO4, PPP1R9B, KICS2, RAB23, B9D1, AP1AR, RRM1, LETM1, MARCHF7, SPTBN5, ANGPTL2, CLIC3, WDR45, SLC25A28, HMGN2, NENF, EID1, PITX2, TNFAIP8, NKRF, EIF4H,
KANK2, AGPAT5, TPD52L2, FOS, MARCHF2, RARG, AUTS2, STEAP2, TRAPPC9, VSIG10, CRYBG1, RPS26, RPGRIP1L, SPATA13, CDKN2C, ZDHHC8, RGL2, EHMT2, USF1, DGCR8, DYRK1A, WHR1, NUDT4B, EVI5, PITPNB,
PBX4, EBF2, C9orf78, TFEB, VCL, HOXB5, SDCCAG8, FBXL9P, ASTN2, DNPH1, UNC79, GALNT18, PHLDA3, DNM3, PRKAB1, RAB6A, SOCS1, FZD3, MICOS13, HEXIM2, NEURL2, SNX18, STRA6, ANKRD22, ADAMTS18,
CBX4, ERCC8, CORO7, IZUMO4, TIGD4, KLHL2, SOHLH2, API5, NEURL1, MVP, PSTK, ARHGAP12, TBC1D14, UBXN1, PLD6, AKT1, AFF4, RMND1, ISCA1, CBLN3, RAVER1, TUBA1B, TRIM69, OAT, ARHGEF7,
SF3B4, CCDC191, ZNF263, GCAT, GTF3C2, TMEM44, CELSR3, DCAF6, TC2N, WDR17, KCTD2, SLC43A1, PDK3, ST3GAL1, CENATAC, RAD51C, RIPK4, BRD3OS, GAL3ST3, FGFR1, SPATA24, PAX6, HEXB, OFD1, USP11,
TRIP6, NNT, DSCAML1, ATF7IP, FDX2, TSLIG3A, PTCD1, PRXL2B, TSKU, STOX1, CCSAP, CYTIP, TCEA2, C21orf58, SPAG8, TRA2B, TOMM6, FUNDC2, TLR3, INTS6L, BBS12, TMEM184A, MTF2, GON7, PAXBP1,
PSMG4, ARHGEF3, FBXW8, TNS2, PALS1, WAC, C22orf39, ALDH7A1, CIAO1, JKAMP, RBM33, GPRIN3, AHCY, SLC39A1, SLTM, MYADM, DGKE, SLC35B2, LSM3, KCNAB2, VWA3B, KCNMA1, ARMC3, NHLRC4, CARD10,
AHNAK, FANCD2, YBX3, SLC2A11, ANK2, FSTL3, MDFIC, RBM20, ZFAND4, MID2, NPM3, DRC4, ITGA6, EEF1AKMT4-ECE2, AHNAK2, EXPH5, CACTIN, UBE2L5, TUBGCP6, AK1, B3GALNT2, RAB11FIP3, SRSF10, ZC3H12C, PRDM10,
BICRA, PYCR1, RNF168, COMMD7, CENPBD1P, FCHO1, ZNF34, INKA1, RABAC1, TNC, ZNF568, C1orf105, NGLY1, HMG20B, PQBP1, FBXL12, FAF1, PLCD3, ZFYVE16, KIAA0825, SUGT1, TFPT, WDR3, PEPD, TLE4,
MOB3A, EIF4EBP2, MTHFD2L, CBX6, ASB13, SF3B6, LYRM1, PANK2, DDX28, FDFT1, RNASEH2A, TRIP11, NPLOC4, CXCL1, HTR3A, IRF5, PYROXD2, KLHDC9, STYK1, EXOC1L, NUCB2, MOB4, GOPC, ARHGEF10, CPVL,
TNFSF13, PPP2R5C, IRGQ, PDE11A, SPACA5, RPS6KA2, RPGRIP1, FTO, IFITM2, POLQ, SYT3, ADAMTS3, ERI2, PAAT, TDRD7, DHX35, SHBG, ZNF516, ZNF500, LIG1, CCPG1, MRPS11, ANXA11, MAP3K12, CYP3A5,
EAF2, SH3KBP1, RSRC1, CDIP1, DLL3, FBXW5, PBX2, EML1, MBNL2, GALK2, MAST2, EBAG9, CHFR, IMPDH1, HNRNPUL1, MS4A8, KRT17, CREB3L2, GNPNAT1, RSRP1, TAS1R1, TMEM64, CATSPERD, ZNF74, MAP3K6,
RSPH14, RUFY2, CLN6, CTH, CTTN, COQ10A, ZC3H12A, VAMP7, UBE2H, TBP, ST8SIA1, SACK1G, CISD1, FEZ1, RBM39, KMT5C, SEPTIN11, FBXL15, LDHB, NRBP1, ZBED3, ESF1, MED31, RAF1, TTC23,
IRF8, RER1, SGTB, DENND4B, PARL, CAAP1, PPM1J, SETD5, PRR14, BCL2L12, SEC63, KRT36, PRICKLE3, MNX1, TCF12, NUDT18, TCEAL4, IGKV1OR2-108, ACP2, TNPO3, PATZ1, KIAA1586, LAMC1, BRSK2, ZMAT3,
EFNA1, ZNF180, PROCA1, RCOR1, ULBP1, TRIM15, TRO, DDX50, PRCC, AKR1D1, FBXW7, RPS29, STX12, ACO2, ACAP3, FAM13A, FBXL19, PRKAR2B, PTGER3, OSBPL9, SNAP91, ARID1A, AP1G1, TMCC2, PIGM,
ZNF589, GET1, OGG1, HERC4, TAS1R3, DDX19A, KIF2A, F2RL2, SPHK2, VMA22, MYO1C, CDK5, STK32A, ZNF497, EPHA1, TK1, HIRIP3, SLC38A12, MCEMP1, SPRED2, TSC22D4, WDR44, ATOX1, KLHL12, SRRM1,
RNF144B, SLC29A1, PARP14, FARP1, RALGDS, PIN1, B4GALNT3, MAP1B, KPNB1, STX6, YARS1, PDCL3, BASP1, TNK2, TP53BP1, QDPR, TYW1, FJX1, S100PBP, SPRY2, DYRK2, STAT6, CNPY2, GABRB3, SCAF11,
SLC19A2, LCN15, SDE2, ABCC8, CD274, SHISA2, NSUN6, LYRM2, UTRN, SNX16, PIERCE2, RAB8B, DBP, HYPK, RNPS1, NXPH3, TFAP2A, ABHD14A, WBP11, RNF111, FRMD4A, RAP1GAP, DCTN2, PAQR8, ZSWIM7,
RIIAD1, SCAND3, ZNF696, USF2, UBA52, RUFY3, RACGAP1, HINFP, ZNF280D, SYNC, RUNX1, CREG2, PXMP4, DNAJB12, SEC14L2, MCMBP, INPP1, VIM, ASCC1, SLC25A35, DPP8, EEF1A1, ZNF282, MRPS15, CUL4A,
KDM1A, GMNN, ADNP2, SNW1, CSRP1, RNPEPL1, PGM2, CPT1A, LGALS3BP, MAP3K8, NEIL1, EFTUD2, SLC35A2, ARID5B, GABARAPL1, KCNH3, SND1, SHC1, GCKR, MFAP4, H2BC26, POLR3D, HSD17B4, ANKRD33B, PFN2,
FBXL16, DHX29, TNKS, CFAP68, POLR3GL, TMED2, AP3M1, WDR26, NOP56, RNF207, DLL4, HAUS5, CKMT2, ZIK1, NEDD4L, TOB1, TMEM9B, RRAS, MAN2A2, KIF3C, CIMAP3, AK7, MCUB, FUBP3, MTMR12,
LYSMD4, CORO6, MAP1LC3B, SMIM10L1, TMEM208, IMP4, VPS13C, KIAA2013, COX11, AFDN, BPGM, SYT1, EXOC7, L3HYPDH, MICOS10, C5orf47, RPP25L, HOXA9, PIGP, NEU1, PGM1, RETREG2, KCNC3, ARHGAP27, NR1H3,
NDUFB4, ZC3H3, NUAK1, KPNA6, SLC3A2, MMUT, NFKB1, CDC42SE2, VEPH1, SYNGR3, SHC4, VAPA, MARS1, RNF220, NLK, RNF217, ESYT1, HSPA1A, TBK1, DNAAF9, PLXNB1, TMUB2, ORC4, ASAH1, ALG1,
SNRPC, ETV5, FAM182B, BCL2L11, CYC1, ATP6V0A1, UTP23, HUNK, EPCAM, SIAH1, FAM187A, BUD23, TMEM198, SYNPO, CHIC2, BMERB1, SNAP29, HMCN2, FAM229B, TRMU, SPC24, UBC, EMD, ZSWIM6, TEFM,
SENP3, ZNF318, MAN2B2, MDM2, ELOF1, GGNBP2, ATPAF1, PRKAA1, NTRK2, ALK, DRC10, NRGN, SLC25A30, ZNF30, GIPR, WBP2, TMEM242, HHIP, GARNL3, NSUN3, NHLRC3, SETD2, CWC22, BCL2L2, PLOD3,
NRG4, SLC35D1, CEACAM1, BMPER, ABCC4, OPTN, TTBK1, EOMES, ADRA1A, ATP6V1G2, SLC22A11, NDUFV3, PSD3, RNF44, FSCN1, TM2D1, VXN, AKT3, DEDD, TSC2, ASPSCR1, TMEM191C, DSTYK, PPP6R2, AFTPH,
BRCA2, KIF9, PROSER1, GGA3, LSM14B, HNRNPU, TEX38, TRAV8-2, ACVR1, MRPL21, CHLSN, OSBPL5, TCF7, ADAMTS9, IRF2, SDC1, ZNF488, NEIL2, VOPP1, SAMD11, FCHO2, ITGA5, URGCP, EXTL1, C1QTNF2,
SPACA6, NKAPD1, ZBTB10, PRPF40B, RNF11, ZNF138, RNPEP, MCOLN1, PDXP, ZFPL1, PCED1B, NF1, PUM1, CENPQ, FAM20C, RNH1, SLC49A4, RHOG, LIFR, ZNF730, TIMP2, UQCC3, ADGRF4, SLFN11, GRB2,
RSL24D1, KANSL1, NDUFA1, DHX58, PRSS48, DHRS11, STARD4, GRIA2, FSAF1, PLBD2, B4GALT6, FANCB, CDKN2B, PLP1, FAM111B, GPR12, MOGS, CANT1, PRDX1, KEAP1, BZW1, CRELD1, GPR19, H3-3A, RPP38,
EDEM3, TRPC4, SCPEP1, MORN5, ZNF425, FAAP20, ATG7, ZBTB1, AEBP2, PPP1R16B, SELENBP1, NBPF19, CASP7, ANXA9, PRPF31, CHST11, KCNH5, CENPW, SH3BP1, LMF2, PRR7, DOP1B, MARCKS, ZNF700, DENR,
HMBOX1, ATP13A2, PIK3C2A, SELENOM, CEMIP2, NUB1, NUDT13, AP4B1, RDX, RAB9A, DIAPH3, FAM110A, SLC37A1, SLC35A3, PEX10, CGNL1, ATG12, TRAPPC2B, RIPOR2, TNIK, MGAT4B, UACA, LONP1, FAM186A, CNNM2,
GIT2, PPP1R3E, SPRY4, RBM3, NBEA, GREB1L, TECPR2, CYP27B1, SLC35F3, CHEK2, ARID2, XKR6, ZNF569, PFKM, C9, INKA2, TMEM45A, PDCL, RASA1, CSK, SNX27, ATP23, EHBP1, MMP25, ALAD,
ADRA2A, TRIM8, CACHD1, ZDHHC13, GSTZ1, MBTPS1, HSBP1, PRPH, ARF1, COCH, TBL1XR1, SLC11A2, WDR90, MCTP1, EFEMP2, CNTN2, STARD7, ZBTB38, RUNX2, ATXN7, ATP6V0E2, TIPRL, DNAJC6, NYAP1, TAF3,
NAA38, PANX1, GYG1, FXR1, BAZ1B, UBTF, DEFB1, PRMT2IP, EDEM1, AKAP7, DTNA, EXOC3L1, GMCL1, PXDN, COQ8B, STAT3, MED24, ADGRB3, THNSL1, TMT1B, SLC16A1, APTX, NLRC3, ATG5, ST3GAL2,
EP400, THRAP3, ZNF284, PRRT2, CA5B, ZNF431, NACC2, CROCC, RNF126, PGBD1, DSTN, DNAJB9, TMEM229B, BMPR2, C8orf48, COL9A3, CC2D1A, BEND4, FANCM, TMEM109, EGFR, SHROOM3, IGF2BP3, COL14A1, ASIC4,
ACAN, FBXO17, NTRK1, LYPD1, NDUFAF2, NDUFA7, HSPA4, RIF1, CHST13, ZP3, MARCHF4, MAN1B1, CAND2, EPS8L2, KDM2B, BAG3, EYA1, ZBTB47, LRP3, BDP1, ACSS1, FMN2, TMEM255A, USPL1, DDX1,
SLC30A3, HIF1A, DALRD3, RHOF, FOXP2, CCDC3, APBA3, CD99, NUMA1, TARS2, CPEB2, PSMD3, NTF3, POLR2F, GSE1, F3, GAB2, YEATS4, MYNN, ACER2, TSC22D3, RPL24, ZNF276, COL9A2, BNIP3L,
DUSP10, NRXN3, PHOSPHO1, C2CD4A, CEP350, INSIG2, EEF1AKMT3, TBPL1, TMEM38A, ALOX15, SDC3, KCTD15, MEIS1, HIGD2B, CELF1, SNX33, ACBD4, KBTBD3, PACS1, CHKB, ZNF461, ADGRA1, VWA5B1, CTR9, GPD1L,
OMA1, PPP1R15A, CAPN7, MDN1, CSRNP3, AFMID, INHBE, GLRX2, WDR70, CDNF, CORO7-PAM16, TMEM94, DNAI1, ZNF770, ADISSP, NUDT9, VGLL4, CCAR2, RGS3, RGMA, PPOX, RAD9B, ACTR3C, THADA, GTPBP1,
IL17REL, PSD4, MED21, PDCD10, TSHZ2, SCP2, PCYT2, MPC1L, MYO18A, GRIN1, CHRNA2, TRAV8-4, TFAP4, IRX6, ASF1A, RUBCN, CFAP298, ECT2, ZNF346, HDLBP, ISM1, BICD1, XPO5, UCHL3, TMEM121,
SEC14L5, SPNS1, F2RL1, SYNJ1, KCNN2, SH3RF2, TNFAIP2, STAG2, MRPL4, GCNT2, CDC42BPA, SMKR1, SMARCC2, PISD, SLC23A1, SAPCD2, HES6, IRF2BP2, NKX2-2, REST, HIBCH, COLGALT1, CLTB, PHF21A, BCDIN3D,
ZNF585B, CIRSR, SSPOP, RHOB, ISOC1, TRIM9, SUB1, KMT5A, CDCA7L, AARS1, TRIAP1, ZNF800, RBPJ, BARHL1, PRXL2A, BTF3L4, ERICH1, RALYL, CDIPT, ADNP, NTAN1, PRKCE, SLC16A6, TAMALIN, ARID4B,
CD59, ANAPC16, TPM1, CRIP1, ILK, IRX5, ENOX1, TUBE1, MRPL17, TSPAN10, ZNF446, CHURC1, DNAAF10, RASEF, IQGAP2, AQP6, ME1, MINDY1, SMPDL3B, ZNF83, TTC9B, RBP5, PLCG1, OCC1, ABT1,
ZNF225, ZNF697, INTS11, SYTL1, AP3S2, SERPINI1, IPO5, PRKCB, CHORDC1, LDB3, ARHGEF40, DPAGT1, SPX, SRSF1, TMEM145, DNM1, FBXL7, ABCB6, DDR1, HEATR1, FBXO30, WEE1, ATOSA, MRPS10, CYP2S1,
HOXC11, ENKD1, CYRIB, URB2, NFE2L2, CPAP, ZNF383, RUSC1, LRRC45, TRIM67, PTPRG, CBR4, AZIN1, RAB30, B3GNT2, MFAP3L, DYRK3, LIG4, PARP10, ESPN, FAM234A, MTMR7, CRISPLD2, ZDHHC22, NME9,
MED14, CALY, HES4, PANO1, SEMA6D, POLR2A, GPR137, RNF114, SEPTIN3, TIAM1, VWA5A, PDXK, AJUBA, BSCL2, RABL3, LTK, PROKR1, TSPAN19, RPA3, OTULIN, USP48, EIF4A3, SMG8, JMJD6, PEX12,
EPB41L2, PIK3CA, LRR1, KLHL42, GAS7, DEPTOR, ANGEL2, SLC39A14, TRIB3, DHFR2, FAM174A, PHF23, VAC14, GATA6, UBR4, NXT1, ZNF587B, CSGALNACT2, MGAT5B, C1orf116, RSAD1, LRFN4, CMTR2, UPF3A, IRF2BPL,
LCORL, GPR137B, RAI14, ADGRE3, ARHGAP26, NFKB2, HOXD11, RASGRP3, MORF4L1, GATC, PRDX5, NR2F1, CHPT1, PRDM4, ATP2A1, TMEM50A, C5AR1, C1R, CR2, SLF1, RHCG, RPRD1B, MAPK10, COMMD3, RASL10B,
OVGP1, KLF13, CNOT12, CYP2R1, SLC2A4RG, SUV39H2, SLC25A51, SF3B5, SLC41A2, ATP5F1A, CNGA1, TRIO, HSPA14, DEAF1, KIF5B, RAB6C, MAP3K14, MRPL54, SPCS1, REXO2, ZNF609, ZNF331, SLC66A2, AGGF1, PTPRZ1,
AKAP19, OSBPL7, PEX14, GRK2, LGI3, NAAA, TLL1, SKIC2, AGPAT3, MGAT4A, MZF1, TMEM131L, GINM1, RASGEF1B, VPS16, ENOPH1, PRTG, TTC32, KCTD12, ZNF518A, AGO3, AP1S2, EGR3, EIF5B, OSBPL8,
TRIM6-TRIM34, RRP1B, LIMA1, RAD18, TAF11, SEMA3E, TIMM10, CNIH3, KDM4C, RPUSD2, NDUFS7, CRLF2, STX8, CTSL, H2BC13, NCAM2, ZNF33A, OSTM1, LRRC8B, DUSP1, ODR4, DCUN1D3, HAUS2, ADO, ACY1,
DPYSL2, PHACTR3, WDHD1, KIF7, SH3GL2, PKP2, PALLD, EIF6, TNFRSF11B, ELANE, MRPL41, PRDM2, PRR36, DHRS7, ZNF395, ZNF678, USP16, WDR37, POLL, MKLN1, KANSL3, TMEM134, CCBE1, RCBTB2, CARD9,
TRAF6, MGRN1, SLC8A2, SYCE1L, PBX1, MDS2, BBIP1, DUSP16, NDUFAF6, MARVELD3, DNTTIP1, TRPV2, SOAT1, PUS7, KLK10, DDX51, LZTR1, CKB, MTCL3, CRLF1, PPFIBP2, LGALS8, ANAPC10, LEFTY1, GLS,
MBNL3, TPD52L1, STRADB, CITED2, PNISR, NPR3, PRDX2, PSEN2, NUBPL, NCKAP5, DCLRE1A, MIXL1, PPP2R2B, ISG20, MFSD2A, CEP112, HEBP2, DDX17, EDF1, LARP7, CHMP4B, HIRA, AQP3, GAN, FIGN,
CLTCL1, SLC18A1, TBC1D10A, WIPF2, EFCAB7, VRK3, TEF, PRKCZ, SLC17A5, SH2D3C, PLPBP, KAZALD1, USE1, MFSD11, DCHS2, FAT1, EHHADH, C1orf122, ZNF576, AP1B1, RBM47, SAMD10, SLC25A16, CFAP298-TCP10L, IRF3,
SEPHS1, SRRT, CEP41, WBP1L, LMCD1, IFIT1, RAB3IL1, PRKCH, THEM4, MSN, MATCAP2, GALT, RIDA, FAM114A2, TOP1MT, SLMAP, GET3, NR2C1, PGBD4, KMT2A, NXPE3, BIK, SH2D5, PLEKHG2, RPL27,
UBOX5, TTC23L, HLA-DMA, TCEANC2, MLLT3, GLRX3, RCAN1, EML2, NOL3, ZFP91, ZFP30, HSPB8, NUDT19, CHCHD6, STON2, ATG4D, NCDN, DIAPH1, SH3BGRL3, NEK7, ADAMTS19, SERTAD1, SLIT2, MYLIP, GREP1,
SLC26A10P, ATP11A, HTATIP2, FASN, SDHA, C5orf22, LIMS2, KREMEN2, POLI, HK3, GDAP2, GTF2E1, ARID4A, CPLANE2, CYB5R4, PARP8, HNRNPH3, CDC25B, WDR62, MYLK, SLC25A19, B2M, RFX5, CDK14, NFIB,
CANX, DNAJC12, ITPRIP, HSD11B2, ZBTB4, RASGRP4, S100A10, ANKUB1, CDK11A, SRP54, ISLR2, PPCS, MCRIP2, RANBP3, VPS72, LRRC57, PYGL, PANX2, MMP9, ARFGAP3, CLDN12, LY6G6D, EPC2, OVOL2, P4HB,
MNT, APBA1, PLPP6, ABCC10, NARF, TRMT44, TRIM28, HOXB4, SUV39H1, RAP1GDS1, CLN8, NMB, L1CAM, ACTG1, PLEKHA6, DHRS13, MBD1, ZNF689, GCC2, ACTN1, CEP95, ELAVL1, VPS37A, NDUFA8, PRKACB,
LRRC8D, RAB21, ZNF555, PRIM2, USP39, TGFB1, LSM7, PCDHGC3, ROGDI, PYROXD1, ABI2, ADCY7, TLX1, NXPH4, MAP3K7CL, LRMDA, GPR173, LURAP1, LARP4, SYTL2, ELP5, SIL1, CXXC5, NOS3, CDV3,
SMAP2, CNPPD1, FXR2, ZEB1, NUCKS1, SUN1, KLHL27, G2E3, ADAMTS2, FABP3, KDM3B, SLC1A1, EPN2, NDUFS2, CCDC169, LTO1, MRPS23, PLK3, SCN9A, ANKRD36B, ACTRT3, DCUN1D4, IQSEC2, PURA, HES1,
TOE1, PDE4D, DLEU1, FHAD1, TAC1, OSR2, STARD10, EMB, NTNG2, NOXA1, CRTAP, PTPRD, PHB1, NAGLU, PAFAH2, RBM48, BMP1, KRIT1, IFT70B, FAM120B, ARL4D, LMTK1, PXDNL, L3MBTL1, CACNB2,
TGDS, MEX3B, CUL4B, KCNJ8, STK38, POP4, DNAJA3, CNOT10, SPTB, ASCL5, RAI1, CCDC192, RRP15, TMEM59, CREB5, TTLL7, ZNF575, BBS4, RIT1, LPXN, TGIF1, FBXL8, ESCO1, EHBP1L1, MPP7,
CARINH, SCN4B, SERAC1, MLST8, EXOSC6, ZNF846, PCBD1, ZBTB8B, OSCP1, SLC35G1, OSBPL10, GOLGA7, SLC12A9, NUTF2, PPIG, CBX5, HAPLN2, PAPLN, MARCHF6, TPD52, CDC16, SEPTIN8, ZCCHC12, RGS9, NADK,
ZNF165, MAPK8, BDKRB2, RNF150, SKIDA1, DOCK9, WDFY3, MPRIP, U2SURP, PFKFB4, ODC1, ZNF607, SLC16A3, LAMC2, MMACHC, ALOX12B, CDHR2, GSN, SERPINE2, RPS20, CLN3, WNT5A, FRY, ARHGAP20, ZDHHC4,
DOCK11, ARSK, CACNA2D1, CHD2, DDX18, NR4A2, KLF4, RAB5IF, TBCE, SFTPC, ZC4H2, MAPK4, VAMP3, POC1B, HNRNPA0, SPTBN4, CDIN1, GAMT, CIZ1, LGALS1, AP1G2, GDPD5, QPRT, NFKBIL1, HNRNPD,
S1PR2, ABCA7, PNMT, ANKRD13B, PITPNM2, CCND2, INHA, BTBD1, SEMA6A, ARVCF, TEX264, IRS2, HACL1, MVK, CAPRIN1, TUBG1, HIP1R, UPP2, RMDN3, ZNF597, SMAD5, S100A4, STAT5A, NRCAM, AKAP9,
IBTK, AMPD3, DENND2B, NEUROG3, SWT1, PCGF1, POLK, CHD9, FBF1, RPH3AL, NEXN, TMEM267, NRP1, PDGFA, VAT1, KDM7A, ANAPC2, EXTL2, MSX2, DNAJB6, C8G, CD9, FRMD1, GRB7, ZNF540,
TMEM72, WNT5B, KLHL22, MXD3, NOL10, PPP5C, CFAP52, RARS2, ZDHHC2, C1QTNF1, EPB41L3, CRABP2, ZDHHC21, CCDC85C, FOXP4, GCC1, TRAPPC6A, MAN1A2, TIMM17B, ZBTB25, MAPK8IP3, MFAP3, MAN1C1, PIK3R1, COXFA4,
SHQ1, PROSER2, BACH1, TMEM248, HDAC6, HJV, DIDO1, ZNF33B, HNRNPM, WHRN, ALG10, CHSY3, EXTL3, HMGA2, IGSF11, FRYL, DENND1B, TOPBP1, KIAA1671, SYCP2L, MARVELD1, ADCY3, PIM1, CCNT1, GVQW3,
TAF10, POU2F2, ABR, AXL, MAEA, AMH, FAM185A, HOXC4, ZBTB18, SYNE2, NSRP1, SLC25A10, ANKS6, PHAF1, GID4, SUPT16H, NDST4, CDKL5, P2RX7, APLP1, PYCR3, PDE4A, COL13A1, STC2, PHF1
